POTEB3 (Homo sapiens): relations recorded in curated interaction databases

POTEB3 interacts with AP1G1 (IntAct/BioGRID) [PMID 28514442]; AP1S2 (IntAct/BioGRID) [PMID 28514442]; ARHGEF7 (IntAct/BioGRID) [PMID 28514442]; CDR2 (IntAct/BioGRID) [PMID 28514442]; CKAP5 (IntAct/BioGRID) [PMID 28514442]; CSNK1A1 (IntAct/BioGRID) [PMID 28514442]; CUX1 (IntAct/BioGRID) [PMID 28514442]; CYP21A2 (IntAct/BioGRID) [PMID 32296183]; FAM83B (IntAct/BioGRID) [PMID 28514442]; FAM83D (IntAct/BioGRID) [PMID 28514442]; GAS8 (IntAct/BioGRID) [PMID 32296183]; GIT1 (IntAct/BioGRID) [PMID 28514442]; GMNN (IntAct/BioGRID) [PMID 28514442]; HMMR (IntAct/BioGRID) [PMID 28514442]; KRTAP4-11 (IntAct/BioGRID) [PMID 32296183]; KRTAP4-5 (IntAct/BioGRID) [PMID 32296183]; KRTAP5-9 (IntAct/BioGRID) [PMID 32296183]; KRTAP9-2 (IntAct/BioGRID) [PMID 32296183]; MACO1 (IntAct/BioGRID) [PMID 32296183]; PDZRN3 (IntAct/BioGRID) [PMID 28514442]; PHF19 (IntAct/BioGRID) [PMID 32296183]; POTEB (IntAct) [PMID 28514442]; POTEB2 (BioGRID) [PMID 28514442]; POTEC (IntAct/BioGRID) [PMID 28514442]; POTED (IntAct/BioGRID) [PMID 28514442].
POTEB3 interacts with POTEF (IntAct/BioGRID) [PMID 28514442]; SCML2 (IntAct/BioGRID) [PMID 28514442]; SLAIN1 (IntAct/BioGRID) [PMID 28514442]; SNX1 (IntAct/BioGRID) [PMID 28514442]; SNX2 (IntAct/BioGRID) [PMID 28514442]; SNX6 (IntAct/BioGRID) [PMID 28514442]; TPM2 (IntAct/BioGRID) [PMID 28514442]; TRIM23 (IntAct/BioGRID) [PMID 28514442]; TRIM27 (IntAct/BioGRID) [PMID 28514442]; USP7 (IntAct/BioGRID) [PMID 28514442].